# TRIM69

Organism: Homo sapiens
Source: Harmonizome dataset Pathway Commons Protein-Protein Interactions
Set type: interacting protein
Association: protein-protein associations from low-throughput or high-throughput protein-protein interaction data
Measurement: association by data aggregation

tripartite motif containing 69. This gene encodes a member of the RING-B-box-coiled-coil (RBCC) family and encodes a protein with an N-terminal RING finger motif, a PRY domain and a C-terminal SPRY domain. The mouse ortholog of this gene is specifically expressed in germ cells at the round spermatid stages during spermatogenesis and, when overexpressed, induces apoptosis. Alternatively spliced transcript variants encoding distinct isoforms have been described. [provided by RefSeq, Jul 2008] (NCBI Entrez Gene Database, 140691)

Genes (46):
SKIL MAGEA4 SVIL LYPD3 GNAI2 GNB4 NEXN PML RRAS2 ABCG2 RPL17 BAG3 ALPP LYN PACSIN3 TLR9 CPM APP HNRNPU TLR4 TLR3 GNAI1 LGALS1 DSG2 HNRNPCL1
GNB2 SPECC1 PKM FOLR1 PPP1R12A GPRC5A GNAI3 GNAS RTN4RL2 RECK HNRNPA1 FLOT2 FLOT1 FYN STOM MISP GNB1 GNG12 ALDH18A1 TMOD3 RBMX

Link: http://www.ncbi.nlm.nih.gov/gene/140691
